Phenotype: abnormal malleus processus brevis morphology
Species: Mus musculus
Database: Mouse Genome Informatics, Mammalian Phenotype annotations of single-gene genotypes
Description: any structural anomaly of the projection extending from the base of the manubrium of the malleus which contacts the upper part of the tympanic membrane where the tympanic cavity makes a deep pocket (epitympanic pocket) surrounding the cartilaginous nodule
Identifier: MP:0010324
Synonyms: abnormal malleal processus brevis morphology
Parent terms: is a abnormal malleus morphology
Child terms with annotated genes: absent malleus processus brevis (5); small malleus processus brevis (3)

Genes whose perturbation gives this phenotype (2):
- Gas1 (growth arrest specific 1): Gas1<tm1Fan>/Gas1<tm1Fan> PMID:17525797
- Prrx1 (paired related homeobox 1): Prrx1<tm1Tex>/Prrx1<tm1Tex> PMID:7758948

Further genes annotated to more specific terms (6):
- Dlx5 (distal-less homeobox 5)
- Eya1 (EYA transcriptional coactivator and phosphatase 1)
- Gsc (goosecoid homeobox)
- Hoxa2 (homeobox A2)
- Msx1 (msh homeobox 1)
- Tshz1 (teashirt zinc finger family member 1)
